Organism: Danio rerio
Source: FishEnrichr library GO Molecular Function 2018
Set type: genes annotated to a Gene Ontology molecular function

Genes (23):
- tet1 (tet methylcytosine dioxygenase 1)
- kdm7ab (lysine demethylase 7A b)
- kdm8 (lysine demethylase 8)
- ogfod1 (2-oxoglutarate and iron-dependent oxygenase domain containing 1)
- phyh (phytanoyl-CoA 2-hydroxylase)
- jmjd6 (jumonji domain containing 6, arginine demethylase and lysine hydroxylase)
- tyw5 (tRNA-yW synthesizing protein 5)
- riox1 (ribosomal oxygenase 1)
- kdm4ab (lysine demethylase 4A b)
- hif1an (hypoxia inducible factor 1 subunit alpha inhibitor)
- kdm4b (lysine demethylase 4B)
- phf8 (PHD finger protein 8)
- kdm7aa (lysine demethylase 7A a)
- kdm4aa (lysine demethylase 4A a)
- tet3 (tet methylcytosine dioxygenase 3)
- trmt9b (tRNA methyltransferase 9B)
- bbox1 (gamma-butyrobetaine hydroxylase 1)
- alkbh8 (alkB homolog 8, tRNA methyltransferase)
- alkbh2 (alkB homolog 2, alpha-ketoglutarate dependent dioxygenase)
- zgc:174917 (zgc:174917)
- tet2 (tet methylcytosine dioxygenase 2)
- alkbh5 (alkB homolog 5, RNA demethylase)
- kdm4c (lysine demethylase 4C)

Gene set: oxidoreductase activity, acting on paired donors, with incorporation or reduction of molecular oxygen, 2-oxoglutarate as one donor, and incorporation of one atom each of oxygen into both donors (GO:0016706)
